Organism: Homo sapiens
Source: Enrichr library SubCell BarCode
Set type: proteins located in a subcellular compartment
Resource: http://www.subcellbarcode.org/

Genes (216):
NDUFAF4, SFXN1, MTNAP1, BDH1, SMIM12, STOML2, TIMM17B, MAVS, APOOL, CCDC90B, LETM1, APOO, ABCC1, ABCB7, MTFR1L, FBXL4, NDUFA10, PARL, MTARC2, NDUFB1, OPA1, NDUFS3, CCDC127, RHOT2, EWSR1,
SDHA, NDUFB11, ATP5PF, TOMM20, CCDC51, HCCS, ATP5MK, BCL2L13, OMA1, RDH13, NNT, NDUFV3, COX5B, UQCRB, EXD2, HMGN4, JUP, MTX1, SFXN3, USP30, ADCK2, COX7C, TMEM11, NDUFB6, GPD2,
VDAC2, YME1L1, GDAP1, MFF, FOXRED1, TOMM70, DSC2, CORO6, NDUFA8, EXOG, BCS1L, TRABD, IMMP1L, AGK, NDUFA2, C19orf53, AGPAT5, CTNNA1, CEP128, IMMT, NDUFB5, SFXN2, TOMM5, MTCH2, NDUFS8,
TIMMDC1, MIMS1, BAD, C22orf39, AIFM1, NDUFS1, COX6C, NDUFB10, TMEM143, ATP5ME, ALCAM, DHODH, RMDN2, MFN2, NDUFS4, DNAJA3, NDUFS7, NDUFAF2, ATP5PB, PNKD, MRS2, TOMM22, UQCC1, ECSIT, UQCRFS1,
DMAC2, UQCC2, NDUFB4, SYNJ2BP, TM7SF2, MICU2, FARP2, PHB1, UQCRC2, AFG3L2, NDUFV2, RMDN3, MICU1, SLC25A36, HSDL1, NDUFA3, ADGRV1, ARMC10, NDUFS5, TOMM40, MKKS, NDUFB7, COX7B, COX4I1, UQCRH,
SFXN5, PGAM5, BAK1, MT-CO1, NDUFB3, MTX3, ABCB8, CTNND1, COX7A2L, COA3, CDH1, NDUFAF1, MYO19, ODF2, ATP5PD, PHB2, UBAP2L, SURF1, ATP2B1, KANK1, HADHA, CMC1, SREK1IP1, TMEM126A, COXFA4L3,
ATAD3B, OCIAD1, SQOR, SPG7, NDUFB8, COX20, TIMM9, ABHD18, SLC30A9, CISD1, ATP5F1B, DSG2, AKAP1, ATAD3A, VDAC3, CHCHD3, FAM162A, VDAC1, MTFR1, CIRSR, TIMM21, CPT1A, SLC25A42, MTCH1, CCDC175,
NDUFC2, PKP4, ATP5F1D, MICOS13, RBFA, COX11, UQCC4, NDUFA12, MFN1, SLC25A15, MTFR2, PKP2, CHCHD6, UQCC6, DNAJC11, ATPSCKMT, GHITM, TIMM29, SCO1, MTRFR, NDUFB9, MTX2, ATP5F1C, ERBIN, ARMCX3,
USP6NL, BCL2L11, SAMM50, MCL1, COMTD1, PLGRKT, SERAC1, UQCRC1, ATP5F1A, SDHB, RHOT1, CTNNB1, MIGA1, ARVCF, TIMM10, CHDH

Set: A431 Mitochondria M2 30609389
